Set: RMGR(WBbt:0005013)
Species: Caenorhabditis elegans
Database: WormEnrichr library Anatomic Associations WormBase 2018
Set type: genes associated with an anatomical structure

Genes (18):
pik-1 srab-12 pdf-1 ilcr-1 unc-7 flp-1 flp-21 flp-5 npr-1 ncs-1 cam-1 goa-1 dop-5 sax-7 nfki-1 dkf-2 ilcr-2 avr-15
